# PMC5838959-12864 2018 4564 MOESM3 ESM.docx-2-Direct RFX Target Gene RFX1

Organism: Homo sapiens
Source: Enrichr library Rummagene transcription factors
Set type: gene sets mined from supplementary tables of open-access papers
Resource: https://rummagene.com/

Genes (15):
ADGRG1, ALMS1, CD70, COL1A2, DCDC2, DNAAF4, HLA-DRA, INS, KIAA0319, KIF3A, MAP1A, PADI1, RFX1, TMEM138, TMEM216

Study: PMC5838959
